# anther wall tapetum cell fate specification

Organism: Arabidopsis thaliana
Source: Gene Ontology annotations
Aspect: biological process
Evidence codes: IMP mutant phenotype

The process in which a cell becomes capable of differentiating autonomously into a tapetal cell of anthers in an environment that is neutral with respect to the developmental pathway; upon specification, the cell fate can be reversed.

Genes annotated directly (1):
- EMS1 (Leucine-rich repeat transmembrane protein kinase): acts upstream of or within, IMP PMID:12154130

Identifier: GO:0010234
Parent terms: is a cell fate specification; is a developmental process involved in reproduction; part of anther wall tapetum cell differentiation
